Organism: Rattus norvegicus
Source: Gene Ontology annotations
Aspect: biological process
Evidence codes: ISO sequence orthology

Genes annotated directly (1):
- Cd83 (CD83 molecule): involved in, ISO

Further genes annotated to more specific terms (5):
Ptprc, Ptpn2, Cd40, Parp14, Cd300lf

GO term: regulation of interleukin-4-mediated signaling pathway
Any process that modulates the frequency, rate or extent of interleukin-4-mediated signaling pathway.
Identifier: GO:1902214
Synonyms: regulation of IL-4-mediated signaling pathway; regulation of interleukin-4-mediated signalling pathway
Parent terms: is a regulation of cytokine-mediated signaling pathway
Regulates: regulates interleukin-4-mediated signaling pathway
Child terms with annotated genes: negative regulation of interleukin-4-mediated signaling pathway (2); positive regulation of interleukin-4-mediated signaling pathway (3)
